Cell type: Endothelial cells, Pineal gland
Species: Rattus norvegicus
Database: singleCellBase
Papers: Single-cell RNA sequencing of the mammalian pineal gland identifies two pinealocyte subtypes and cell type-specific daily patterns of gene expression
Tissue: Pineal gland

Markers, PMID 30347410 (4):
Cdh5, Esam, Vwf, Ecmn
